Gene list: stip1
Species: Homo sapiens
Database: Harmonizome dataset GeneRIF Biological Term Annotations
Description: stress-induced phosphoprotein 1. STIP1 is an adaptor protein that coordinates the functions of HSP70 (see HSPA1A; MIM 140550) and HSP90 (see HSP90AA1; MIM 140571) in protein folding. It is thought to assist in the transfer of proteins from HSP70 to HSP90 by binding both HSP90 and substrate-bound HSP70. STIP1 also stimulates the ATPase activity of HSP70 and inhibits the ATPase activity of HSP90, suggesting that it regulates both the conformations and ATPase cycles of these chaperones (Song and Masison, 2005 [PubMed 16100115]).[supplied by OMIM, Jul 2009] (NCBI Entrez Gene Database, 10963)
Set type: biological term
Association: gene-biological term associations from literature-supported statements describing functions of genes
Measurement: association by literature curation

Genes (7):
LRRC7, SEMA3A, TMEM132D, MSN, MUC16, ALK, STIP1
